Organism: Homo sapiens
Source: ChEA3 tissue library, colon
Content: genes co-expressed with the factor in samples of this tissue

Co-expressed genes (300):
C17orf78, ERICH4, KHK, GBA3, NPC1L1, CYP2C19, ALDOB, ANPEP, GPD1, SMIM24, RBP2, SLC28A1, ACE2, MTTP, FAM3B, AC007325.2, CREB3L3, CPS1, SLC15A1, SLC5A9, SLC5A1, SLC6A19, SLC2A2, CYP2C18, NR1H4,
CCL25, FBP1, SLC7A9, XPNPEP2, ACE, PCK2, CLDN15, AADAC, MEP1B, OTC, PEPD, MS4A10, GSTA1, SOWAHA, SLC6A4, ENPEP, NLRP6, SLC3A1, RP11-407N17.3, RP11-400G3.5, DPP4, MTND4P20, APOA4, PKLR, HNF4G,
MAF, ENPP7, SLC5A12, HEBP1, HAPLN4, CYP2C9, ABCG8, PLA2G12B, TREH, SOAT2, MGAM, CYP3A4, DPEP1, OIT3, DGAT1, MYO1A, NAT8B, PLB1, PTGR1, OTX2, NR0B2, GCNT1, ADGRG7, REEP6, CPO,
NAALADL1, PRODH, MEP1A, FABP2, SLC10A2, MS4A8, OAT, TKFC, C1orf115, PLCB3, SI, TM4SF20, APOB, GATM, KCNK16, CYP27A1, KCNK5, SLC39A5, XXBAC-B444P24.10, FOLH1, ASAH2, CIDEB, SLC1A1, SLC17A8, SCAMP5,
AL135787.1, NTS, KCNJ13, CTD-2085J24.5, CEL, PFKFB4, CEACAM18, LCN15, SEZ6L2, SLC13A1, SUSD2, MME, SLC34A3, FABP6, SLC2A5, HNF1A, CNDP2, MGAT3, SLC23A1, G6PC1, SLC5A4, CLUHP6, LL22NC03-24A12.9, HILPDA, FAM13A,
PRSS3P2, SFRP5, DEFA6, MTARC2, CDHR2, CYP2D6, GATA4, FAM151A, ALPI, APOC3, SLC51A, TMPRSS15, DAB1, UNC93A, GIPC2, ABCG5, PLIN2, ACY3, SERPINA4, WSCD2, CYBRD1, CLIC6, ZNF488, MALRD1, AC104131.1,
SLC46A1, PRSS2, SULT2A1, MYRFL, FMO1, EDN2, MGAT4A, BDH2, SOX6, OTOP3, GCNT4, ACSL5, S100G, SLC5A11, DHDH, SLC46A3, CUBN, DEFA5, SHBG, SELENOP, ATP1A1, PRKG2, CBR1, CDH16, CYP4F2,
GNA11, MLN, GIP, SLC35G1, RALGPS1, NHERF1, RP11-575G13.3, CHN2, PRAP1, CDHR5, EPHX2, LPGAT1, SLC13A2, EMB, SLC34A2, LCT, UGT1A5, ANXA13, RP11-188P8.3, CYB5A, MS4A18, NPPB, PCDHA12, SAT2, SST,
IGSF23, CARD10, UGT1A10, CELP, SLC52A1, GDF15, ENTPD7, EPB41L3, REG3G, RP11-468N14.5, UGT2B29P, AQP10, UGT1A3, AC114812.5, ACY1, CDK18, UGT1A1, IGSF3, NNAT, NCK2, AC114812.10, UGT1A2P, MST1, INS, SLC36A1,
DDC, ATRN, UGT2B11, AKR7A3, UGT2B15, EFNA1, IYD, CA13, MROH2A, ZNF395, HOXB1, ABCC6, MAOB, REC8, SLC6A8, A1CF, CHPT1, UGT1A8, SEC14L2, CPA2, FLVCR1, SULT1E1, PHYHIPL, RP11-132E11.3, HSD17B11,
LPCAT3, INPP5J, LPIN2, TMEM252, ABCG2, UGT1A4, HAAO, PHETA1, TBL1Y, DMBT1, UGT2B17, RNF186, CYP2C58P, GOLT1A, HADHA, PGRMC1, RP11-704M14.2, MFSD2A, PCK1, IGFBP2, GUCY2C, FOLH1B, ITLN2, NDFIP1P1, APOBEC1,
UGT2A3, LIPA, UGT2B28, SLC23A3, LRRC66, RP11-468N14.3, HKDC1, GPAT3, APOA1, C1QL2, DNAJB3P, CRAT, CYP2B6, NAGS, RP11-468N14.7, ERAP1, SMPD3, ENPP3, MAOA, NPY6RP, CYP2B7P, TIAM2, RHCG, FAHD2P1, ADH6

Transcription factor: GATA5 (GATA binding protein 5)
